Organism: Mus musculus
Source: MSigDB 2026.2.Mm, Mammalian Phenotype Ontology

Members (5):
Gng8, Naglu, Olfm1, Trpc2, Vmn1r49

Gene set: MP_ABNORMAL_ACCESSORY_OLFACTORY_BULB_MORPHOLOGY
any structural anomaly of the forebrain region that coordinates sensory signaling arising from the vomeronasal organ; it is located on the dorsal-posterior portion of the main olfactory bulb, and the axons that leave the accessory olfactory bulb project to targets in the amygdala and hypothalamus
Exact source: MP:0009945
